UGCG (Homo sapiens): relations recorded in curated interaction databases

UGCG interacts with APP (BioGRID) [PMID 21832049]; CD83 (IntAct/BioGRID) [PMID 28514442, 33961781]; CDC42 (BioGRID) [PMID 31871319]; CHMP4B (IntAct/BioGRID) [PMID 26496610]; CRLF2 (BioGRID) [PMID 33961781]; CTXN1 (BioGRID) [PMID 33961781]; CX3CL1 (BioGRID) [PMID 33961781]; EDAR (BioGRID) [PMID 33961781]; HEPACAM2 (IntAct/BioGRID) [PMID 26186194, 28514442, 33961781]; KCNE3 (BioGRID) [PMID 33961781]; KCNK18 (BioGRID) [PMID 33961781]; MRAP2 (IntAct/BioGRID) [PMID 28514442, 33961781]; PICK1 (BioGRID) [PMID 26186194, 33961781]; PTGIR (IntAct/BioGRID) [PMID 28514442, 33961781]; RHOA (BioGRID) [PMID 31871319]; RHOB (BioGRID) [PMID 31871319]; RHOC (BioGRID) [PMID 31871319]; RHOJ (BioGRID) [PMID 31871319]; RHOQ (BioGRID) [PMID 31871319]; RHOU (BioGRID) [PMID 31871319]; RNF123 (BioGRID) [PMID 29676528]; RNF133 (BioGRID) [PMID 33961781]; RTN1 (IntAct/BioGRID/HPRD) [PMID 12873973, 25543119]; RTN3 (BioGRID/HPRD) [PMID 12873973]; RUSF1 (IntAct/BioGRID) [PMID 28514442].
UGCG interacts with SLC20A1 (IntAct/BioGRID) [PMID 28514442, 33961781]; TMEM231 (IntAct/BioGRID) [PMID 26186194, 28514442, 33961781]; TMEM59 (BioGRID) [PMID 33961781]; TNFRSF10A (IntAct/BioGRID) [PMID 28514442, 33961781]; TNFRSF10B (IntAct/BioGRID) [PMID 26186194, 28514442]; TRIM25 (BioGRID) [PMID 29117863]; TSPAN3 (IntAct/BioGRID) [PMID 26186194, 28514442, 33961781].